Organism: Homo sapiens
Source: Enrichr library BioPlanet 2019
Set type: genes taking part in a curated pathway
Resource: https://tripod.nih.gov/bioplanet/

Genes (137):
HRAS, BRAF, PLCL1, GNA11, PRKCE, RGS14, RGS12, PLCB3, RGS19, AKR1B1, RGS17, PRKCH, RGS2, PRKACA, CACNA1S, PDE6A, RGS8, KRAS, PRKACB, PLCG2, PDE11A, PLCH2, EGFR, PDE4B, MAPK4,
RAF1, ADCY10, RGS6, PDE5A, RGS16, PRKCG, PDE8A, CNGA1, PDE6C, PRKCZ, AKT3, PLCB4, ADCY2, MAPK3, PDE1C, PDE6G, RGS21, PRKACG, PDE1B, PDE3A, PLCL2, ITPR2, RGS22, MAPK8, GRK1,
PLCG1, PRKCA, MAPK15, ADCY6, RGS3, PDE4C, PLCH1, CACNA1F, PDE3B, GRK4, AKT2, PDE12, PDE6H, RGS4, RGS18, PDE4A, PIK3CB, PDE6D, RGS7, GRK5, CNGB1, PLCB2, PDE6B, MAPK7, PRKCD,
PRKCI, RGS9, MAPK1, PLCE1, RGS13, RGS5, PLCB1, PDE10A, ADCY1, PDE8B, PLCD3, PDE7A, PLCD4, PDE7B, CNGB3, RGS20, PHKA2, ITPR3, MAPK13, GNAI1, ADCY4, GRK7, PDE4D, ARR3, ADCY5,
CNGA2, PLCZ1, CACNA1C, RGS1, SRC, KCNJ3, ITPR1, ADCY9, KCNJ9, MAPK14, MAPK6, ADCY8, MAPK10, PLCD1, CACNA1D, GNAQ, MAPK9, PDE1A, GRK6, RGS10, RGS11, KCNJ5, PDE2A, PDE9A, MAPK11,
ADCY3, PRKCB, CNGA3, CNGA4, GNA15, ADCY7, AKT1, KCNJ6, NRAS, MAPK12, CACNA1B, PRKCQ

Set: Adrenergic pathway
